# PD231426

Organism: Homo sapiens
Source: Probes & Drugs

Targets (6):
- ALDH1A1 (aldehyde dehydrogenase 1 family member A1): biochemical pActivity 4.42
- GAA (alpha glucosidase): biochemical pActivity 4.75
- CYP3A4 (cytochrome P450 family 3 subfamily A member 4): biochemical pActivity 5.4
- CYP1A2 (cytochrome P450 family 1 subfamily A member 2): biochemical pActivity 4.65
- CYP2D6 (cytochrome P450 family 2 subfamily D member 6 (gene/pseudogene)): biochemical pActivity 4.7
- CYP2C19 (cytochrome P450 family 2 subfamily C member 19): biochemical pActivity 4.85
